Interphotoreceptor matrix
Homo sapiens, Enrichr library Jensen COMPARTMENTS

Set type: proteins located in a subcellular compartment
Resource: http://compartments.jensenlab.org/

Genes (20):
RPGR, CD63, BSG, M6PR, LMAN1, GPNMB, GRN, CNGA1, VPS13A, CHL1, CD44, NRL, DDB1, RBP3, IMPG2, PRCD, MATN3, CNGA3, MERTK, RLBP1
